Term: ICD10:Q93
Species: Homo sapiens
Database: DISEASES (Jensen lab), knowledge channel; confidence from 1 to 5

Genes annotated directly: confidence 5, MedlinePlus (8):
LETM1, MSX1, UBE3A, CTNND2, CPLX1, OCA2, AANAT, NSD2
